# ETP-46321

Organism: Homo sapiens
Source: Probes & Drugs

Targets (6):
- MTOR (mechanistic target of rapamycin kinase): biochemical pActivity 5.31
- PIK3CA (phosphatidylinositol-4,5-bisphosphate 3-kinase catalytic subunit alpha): biochemical pActivity 8.64; cellular pActivity 8.63
- PIK3CB (phosphatidylinositol-4,5-bisphosphate 3-kinase catalytic subunit beta): biochemical pActivity 6.77; cellular pActivity 6.77
- PIK3CD (phosphatidylinositol-4,5-bisphosphate 3-kinase catalytic subunit delta): biochemical pActivity 7.85; cellular pActivity 7.85
- PIK3CG (phosphatidylinositol-4,5-bisphosphate 3-kinase catalytic subunit gamma): biochemical pActivity 6.75; cellular pActivity 6.75
- PIK3R1 (phosphoinositide-3-kinase regulatory subunit 1): biochemical pActivity 6.77; cellular pActivity 6.77
